Organism: Mus musculus
Source: MSigDB 2026.2.Mm, GO biological process

Members (5):
Gcat Phgdh Sds Sdsl Tdh

Set: GOBP_L_THREONINE_METABOLIC_PROCESS
L-threonine metabolic process
Exact source: GO:0006566
